# manganese ion binding

Organism: Candida dubliniensis CD36
Source: Gene Ontology annotations
Aspect: molecular function
Evidence codes: IEA electronic annotation

Binding to a manganese ion (Mn).

Genes annotated directly: enables, IEA (6):
- CYR1 (adenylate cyclase)
- CD36_32790 (putative Xaa-Pro dipeptidase)
- DCP2 (decapping enzyme complex catalytic subunit)
- CD36_83570 (aminopeptidase)
- SOD3 (Sod3p)
- MRE11 (MRX complex nuclease subunit)

Identifier: GO:0030145
Synonyms: manganese binding; Mn binding
Parent terms: is a transition metal ion binding
